GO term: bub1-bub3 complex
Species: Homo sapiens
Database: Gene Ontology annotations
Description: Protein complex that associates with the kinetochores.
Identifier: GO:1990298
Parent terms: is a protein-containing complex
Aspect: cellular component
Evidence codes: IBA biological aspect of ancestor

Genes annotated directly (1):
- BUB3 (BUB3 mitotic checkpoint protein): part of, IBA
